Organism: Homo sapiens
Source: Biocyc, Enrichment Map gene sets

Genes (11):
CYP2U1 UGT2B11 CYP1A2 CYP2C19 SULT1A2 POR CYP4X1 CYP2A6 CYP1B1 SULT1A1 CYP2S1

Pathway: melatonin degradation I
Identifier: PWY-6398
